COX17
Homo sapiens, miEAA, miRTarBase mature

microRNAs (12):
hsa-miR-875-5p, hsa-miR-30e-3p, hsa-miR-30d-3p, hsa-miR-30a-3p, hsa-miR-4251, hsa-miR-3144-3p, hsa-miR-539-5p, hsa-miR-186-5p, hsa-miR-1284, hsa-miR-6782-3p, hsa-miR-1207-3p, hsa-miR-335-3p
